Organism: Homo sapiens
Source: Enrichr library Rummagene transcription factors
Set type: gene sets mined from supplementary tables of open-access papers
Resource: https://rummagene.com/

Genes (64):
- ZNF266 (zinc finger protein 266)
- ZNF716 (zinc finger protein 716)
- ZNF735 (zinc finger protein 735)
- ZNF239 (zinc finger protein 239)
- ZNF276 (zinc finger protein 276)
- ZNF732 (zinc finger protein 732)
- ZNF326 (zinc finger protein 326)
- ZNF25 (zinc finger protein 25)
- ZNF318 (zinc finger protein 318)
- ZNF341 (zinc finger protein 341)
- ZNF284 (zinc finger protein 284)
- ZNF23 (zinc finger protein 23)
- ZNF221 (zinc finger protein 221)
- ZPR1 (ZPR1 zinc finger)
- ZNF329 (zinc finger protein 329)
- ZNF354B (zinc finger protein 354B)
- ZNF358 (zinc finger protein 358)
- ZNF718 (zinc finger protein 718)
- ZNF561 (zinc finger protein 561)
- ZNF319 (zinc finger protein 319)
- ZNF595 (zinc finger protein 595)
- ZNF506 (zinc finger protein 506)
- ZNF382 (zinc finger protein 382)
- ZNF275 (zinc finger protein 275)
- ZNF268 (zinc finger protein 268)
- ZNF334 (zinc finger protein 334)
- ZNF32 (zinc finger protein 32)
- ZNF235 (zinc finger protein 235)
- ZNF347 (zinc finger protein 347)
- ZNF665 (zinc finger protein 665)
- ZBTB21 (zinc finger and BTB domain containing 21)
- ZNF280D (zinc finger protein 280D)
- ZNF726 (zinc finger protein 726)
- ZNF217 (zinc finger protein 217)
- ZNF296 (zinc finger protein 296)
- ZNF277 (zinc finger protein 277)
- ZNF365 (zinc finger protein 365)
- ZNF346 (zinc finger protein 346)
- ZNF880 (zinc finger protein 880)
- ZNF281 (zinc finger protein 281)
- ZNF22 (zinc finger protein 22)
- NOAZFP (nucleolar atypical zinc finger)
- ZNF117 (zinc finger protein 117)
- ZNF366 (zinc finger protein 366)
- ZNF213 (zinc finger protein 213)
- ZNF219 (zinc finger protein 219)
- ZNF90 (zinc finger protein 90)
- ZNF484 (zinc finger protein 484)
- ZNF562 (zinc finger protein 562)
- ZNF335 (zinc finger protein 335)
- ZNF160 (zinc finger protein 160)
- ZNF362 (zinc finger protein 362)
- ZNF490 (zinc finger protein 490)
- ZNF263 (zinc finger protein 263)
- ZNF722 (zinc finger protein 722)
- ZNF35 (zinc finger protein 35)
- ZNF354A (zinc finger protein 354A)
- ZNF236 (zinc finger protein 236)
- ZNF486 (zinc finger protein 486)
- ZNF679 (zinc finger protein 679)
- ZNF280B (zinc finger protein 280B)
- ZNF708 (zinc finger protein 708)
- ZNF24 (zinc finger protein 24)
- ZNF728 (zinc finger protein 728)

Set: PMC3930188-813067.f1.pdf-158-ZNF208 ZNF208
Study: PMC3930188
